amyloid precursor protein metabolic process
Bos taurus, Gene Ontology annotations

The chemical reactions and pathways involving amyloid precursor protein (APP), the precursor of amyloid-beta, a glycoprotein associated with Alzheimer's disease.

Identifier: GO:0042982
Synonyms: amyloid precursor protein metabolism; APP metabolic process; APP metabolism
Parent terms: is a protein metabolic process
Child terms with annotated genes: amyloid precursor protein catabolic process (11)
Aspect: biological process
Evidence codes: IEA electronic annotation; ISS sequence or structural similarity

Genes annotated directly (2):
- PSEN1 (presenilin 1): involved in, ISS
- PSENEN (presenilin enhancer, gamma-secretase subunit): involved in, ISS

Genes annotated directly: involved in, IEA (4):
APH1A, APOE, NSG1, TMCC2

Further genes annotated to more specific terms (8):
- ABCA7 (ATP binding cassette subfamily A member 7)
- ABCG1 (ATP binding cassette subfamily G member 1)
- ADAM10 (ADAM metallopeptidase domain 10)
- ADAM17 (ADAM metallopeptidase domain 17)
- ADAM19 (ADAM metallopeptidase domain 19)
- APH1B (aph-1 homolog B, gamma-secretase subunit)
- APOA1 (apolipoprotein A1)
- PSEN2 (presenilin 2)
